Gene list: gata3 participate in activating the th2 cytokine genes expression
Species: Homo sapiens
Database: Harmonizome dataset Biocarta Pathways
Link: http://cgap.nci.nih.gov/Pathways/BioCarta/h_GATA3pathway
Set type: pathway
Association: protein-pathway associations from curated pathways
Measurement: association by literature curation

Genes (19):
ADCY1, GATA3, GNAS, IL13, IL1A, IL4, IL5, JUNB, MAF, MAP2K3, MAP2K6, MAPK14, NFATC1, PRKACB, PRKACG, PRKAR1A, PRKAR1B, PRKAR2A, PRKAR2B
